# dCTP catabolic process

Organism: Canis lupus familiaris
Source: Gene Ontology annotations
Aspect: biological process
Evidence codes: IBA biological aspect of ancestor; IEA electronic annotation

The chemical reactions and pathways resulting in the breakdown of dCTP, deoxycytidine triphosphate.

Genes annotated directly (3):
- DCTPP1 (dCTP pyrophosphatase 1): involved in, IBA; IEA
- A0A8I3PG32: involved in, IEA
- A0A8I3RXP1: involved in, IBA; IEA

Identifier: GO:0006253
Synonyms: dCTP breakdown; dCTP catabolism; dCTP degradation
Parent terms: is a deoxyribonucleoside triphosphate catabolic process; is a pyrimidine deoxyribonucleoside triphosphate catabolic process; is a pyrimidine deoxyribonucleotide catabolic process; is a dCTP metabolic process
